# sodium ion transmembrane transport

Organism: Saccharomyces cerevisiae S288C
Source: Gene Ontology annotations
Aspect: biological process
Evidence codes: IEA electronic annotation; IMP mutant phenotype

A process in which a sodium ion is transported from one side of a membrane to the other by means of some agent such as a transporter or pore.

Genes annotated directly (1):
- NHX1 (bifunctional K:H/Na:H antiporter NHX1): involved in, IMP PMID:10998367; IMP PMID:15635088

Genes annotated directly: involved in, IEA (6):
- PHO89 (Pho89p)
- YVC1 (Yvc1p)
- ENA2 (Na(+)-exporting P-type ATPase ENA2)
- ENA5 (putative Na(+)-exporting P-type ATPase ENA5)
- VNX1 (calcium/hydrogen antiporter)
- ENA1 (Na(+)/Li(+)-exporting P-type ATPase ENA1)

Further genes annotated to more specific terms (1):
- NHA1 (Nha1p)

Identifier: GO:0035725
Synonyms: sodium ion membrane transport
Parent terms: is a sodium ion transport; is a monoatomic cation transmembrane transport
Child terms with annotated genes: sodium ion export across plasma membrane (1)
